# tRNA methylation

Organism: Rattus norvegicus
Source: Gene Ontology annotations
Aspect: biological process
Evidence codes: IBA biological aspect of ancestor; IEA electronic annotation; ISO sequence orthology; ISS sequence or structural similarity

The posttranscriptional addition of methyl groups to specific residues in a tRNA molecule.

Genes annotated directly (10):
- Bcdin3d (BCDIN3 domain containing RNA methyltransferase): involved in, ISS; IEA; ISO
- Tarbp1 (tRNA guanosine 2 -O-methyltransferase TARBP1): involved in, IEA; IBA; ISO
- Thada (THADA, armadillo repeat containing): involved in, ISO
- Thumpd3 (THUMP domain 3 tRNA guanosine methyltransferase): involved in, IBA; IEA; ISO
- Trdmt1 (tRNA aspartic acid methyltransferase 1): acts upstream of or within, ISO | involved in, ISS; ISO
- Trmo (tRNA methyltransferase O): involved in, ISS; ISO
- Trmt10a (tRNA methyltransferase 10A): involved in, ISS; ISO
- Trmt112 (tRNA methyltransferase activator subunit 11-2): involved in, ISO
- Trmt44 (tRNA methyltransferase 44): involved in, IBA; IEA
- Trmt61a (tRNA methyltransferase 61A): involved in, IEA; IBA

Genes annotated directly: involved in, IEA; ISO (6):
Ftsj1, Mettl6, Mettl2a, Nsun6, Nsun2, Alkbh8

Genes annotated directly: involved in, IBA (7):
Gtpbp3, Lcmt2, Mettl1, Trmt9b, Tyw2, Tyw3, Wdr6

Genes annotated directly: involved in, IEA (4):
Mettl8 Trmt13 Trmt5 Trmt6

Further genes annotated to more specific terms (9):
Trmt10c, Hsd17b10, Wdr4, Dalrd3, Trmt10b, Trmt1l, Trmt1, Nsun3, Sars1

Identifier: GO:0030488
Parent terms: is a RNA methylation; is a tRNA modification
Child terms with annotated genes: tRNA nucleoside ribose methylation (3); tRNA N1-guanine methylation (3); tRNA N2-guanine methylation (2); tRNA C5-cytosine methylation (3); mitochondrial tRNA methylation (3); tRNA (guanine-N7)-methylation (2); tRNA C3-cytosine methylation (4)
